Therapeutic Target Database, successful target

Drugs by highest clinical status
Approved: Gaboxadol (modulator)
approved: Allopregnanolone (inhibitor)
Phase 2: SAGE-217b (immunostimulant)
Discontinued in Phase 2: PF-4480682 (modulator)
Discontinued in Phase 1: PF-2393296 (agonist)
Terminated: Co-60549 (modulator); Org-20599 (modulator)
Investigative: RU-5135 (modulator); TBPS (blocker (channel blocker))

Function: GABA, the major inhibitory neurotransmitter in the vertebrate brain, mediates neuronal inhibition by binding to the GABA/benzodiazepine receptor and opening an integral chloride channel.
Class: Ligand-gated ion channel
Synonyms: Gammaaminobutyric acid receptor subunit delta; GABRD; GABA(A) receptor subunit delta
Gene: GABRD
Target: GABA(A) receptor delta (GABRD)
